Organism: Mus musculus
Source: DIANA-TarBase v9

Targets supported by HITS-CLIP (1):
- Ccne2 (cyclin E2)

microRNA: mmu-miR-7662-5p
